# cellular response to interleukin-12 (GO:0071349)

Organism: Mus musculus
Source: miEAA, GO Annotations indirect mature

microRNAs (9):
- mmu-miR-139-5p
- mmu-miR-181a-5p
- mmu-miR-1912-3p
- mmu-miR-1934-5p
- mmu-miR-3074-1-3p
- mmu-miR-5135
- mmu-miR-669a-3-3p
- mmu-miR-669a-3p
- mmu-miR-669o-3p
